Organism: Homo sapiens
Source: miEAA, NPInter mature

microRNAs (14):
hsa-miR-1183, hsa-miR-1246, hsa-miR-125a-3p, hsa-miR-188-3p, hsa-miR-199a-3p, hsa-miR-199b-3p, hsa-miR-3150a-3p, hsa-miR-3151-5p, hsa-miR-3168, hsa-miR-4280, hsa-miR-4302, hsa-miR-486-3p, hsa-miR-490-3p, hsa-miR-629-3p

microRNA set: ZNF763
